microRNA set: regulation of cellular response to heat (GO:1900034)
Species: Mus musculus
Database: miEAA, GO Annotations indirect mature

microRNAs (4):
mmu-miR-132-3p, mmu-miR-136-5p, mmu-miR-7b-5p, mmu-miR-9-5p
